Gene list: PMC7993417 F5
Species: Homo sapiens
Database: Enrichr library PFOCR Pathways 2023
Study: PMC7993417
Set type: genes read from a pathway figure of a published paper
Resource: https://pfocr.wikipathways.org/

Genes (10):
C2, HAS2, KLF2, KLF4, LPA, LPAR1, NOX4, PDK1, SIRT1, TFAM
